Atherogenesis
Homo sapiens, DisGeNET, curated associations

UMLS: C1563937
Class: Pathologic Function

Associated genes (59):
- ABCA1 (ATP binding cassette subfamily A member 1): score 0.30; CTD; 1 papers
- PARP1 (poly(ADP-ribose) polymerase 1): score 0.30; CTD; 1 papers
- AGER (advanced glycosylation end-product specific receptor): score 0.30; CTD; 2 papers
- AGT (angiotensinogen): score 0.30; CTD; 2 papers
- AHR (aryl hydrocarbon receptor): score 0.30; CTD; 1 papers
- ALOX5 (arachidonate 5-lipoxygenase): score 0.30; CTD; 1 papers
- ALOX5AP (arachidonate 5-lipoxygenase activating protein): score 0.30; CTD; 1 papers
- ALOX15 (arachidonate 15-lipoxygenase): score 0.30; CTD; 1 papers
- APOA4 (apolipoprotein A4): score 0.30; CTD; 1 papers
- APOE (apolipoprotein E): score 0.30; CTD; 29 papers
- FASLG (Fas ligand): score 0.30; CTD; 1 papers
- BCL3 (BCL3 transcription coactivator): score 0.30; CTD; 1 papers
- CETP (cholesteryl ester transfer protein): score 0.30; CTD; 1 papers
- CNR2 (cannabinoid receptor 2): score 0.30; CTD; 1 papers
- CRP (C-reactive protein): score 0.30; CTD; 1 papers
- CYBA (cytochrome b-245 alpha chain): score 0.30; CTD; 1 papers
- CYP27A1 (cytochrome P450 family 27 subfamily A member 1): score 0.30; CTD; 2 papers
- ESR1 (estrogen receptor 1): score 0.30; CTD; 1 papers
- GSTM1 (glutathione S-transferase mu 1): score 0.30; CTD; 1 papers
- HP (haptoglobin): score 0.30; CTD; 1 papers
- HRH1 (histamine receptor H1): score 0.30; CTD; 1 papers
- HSPA1B (heat shock protein family A (Hsp70) member 1B): score 0.30; CTD; 1 papers
- ICAM1 (intercellular adhesion molecule 1): score 0.30; CTD; 1 papers
- IFNG (interferon gamma): score 0.30; CTD; 1 papers
- IGF2 (insulin like growth factor 2): score 0.30; CTD; 1 papers
- IL6 (interleukin 6): score 0.30; CTD; 1 papers
- LDLR (low density lipoprotein receptor): score 0.30; CTD; 5 papers
- LPA (lipoprotein(a)): score 0.30; CTD; 3 papers
- LTA4H (leukotriene A4 hydrolase): score 0.30; CTD; 1 papers
- MMP1 (matrix metallopeptidase 1): score 0.30; CTD; 1 papers
- NOS2 (nitric oxide synthase 2): score 0.30; CTD; 1 papers
- NOS3 (nitric oxide synthase 3): score 0.30; CTD; 2 papers
- NPC1 (NPC intracellular cholesterol transporter 1): score 0.30; CTD; 1 papers
- SERPINE1 (serpin family E member 1): score 0.30; CTD; 1 papers
- PLA2G2A (phospholipase A2 group IIA): score 0.30; CTD; 1 papers
- PLAT (plasminogen activator, tissue type): score 0.30; CTD; 1 papers
- PON1 (paraoxonase 1): score 0.30; CTD; 6 papers
- PPARG (peroxisome proliferator activated receptor gamma): score 0.30; CTD; 1 papers
- PTGS2 (prostaglandin-endoperoxide synthase 2): score 0.30; CTD; 1 papers
- NECTIN2 (nectin cell adhesion molecule 2): score 0.30; CTD; 1 papers
- CCL2 (C-C motif chemokine ligand 2): score 0.30; CTD; 3 papers
- CCL3 (C-C motif chemokine ligand 3): score 0.30; CTD; 1 papers
- CCL4 (C-C motif chemokine ligand 4): score 0.30; CTD; 1 papers
- SOD1 (superoxide dismutase 1): score 0.30; CTD; 1 papers
- SOD2 (superoxide dismutase 2): score 0.30; CTD; 2 papers
- STAT3 (signal transducer and activator of transcription 3): score 0.30; CTD; 1 papers
- TLR4 (toll like receptor 4): score 0.30; CTD; 1 papers
- TNF (tumor necrosis factor): score 0.30; CTD; 1 papers
- TTPA (alpha tocopherol transfer protein): score 0.30; CTD; 1 papers
- VCAM1 (vascular cell adhesion molecule 1): score 0.30; CTD; 1 papers
- VEGFA (vascular endothelial growth factor A): score 0.30; CTD; 1 papers
- TRPV1 (transient receptor potential cation channel subfamily V member 1): score 0.30; CTD; 1 papers
- SOCS3 (suppressor of cytokine signaling 3): score 0.30; CTD; 1 papers
- ADIPOQ (adiponectin, C1Q and collagen domain containing): score 0.30; CTD; 1 papers
- NR1H4 (nuclear receptor subfamily 1 group H member 4): score 0.30; CTD; 1 papers
- TRIM28 (tripartite motif containing 28): score 0.30; CTD; 1 papers
- SIRT1 (sirtuin 1): score 0.30; CTD; 1 papers
- CELA2A (chymotrypsin like elastase 2A): score 0.30; CTD; 1 papers
- ABCG5 (ATP binding cassette subfamily G member 5): score 0.30; CTD; 1 papers
